Organism: Gallus gallus
Source: Gene Ontology annotations
Aspect: biological process
Evidence codes: IEA electronic annotation

Genes annotated directly: involved in, IEA (4):
- ETV3 (ETS variant 3)
- NPR2 (natriuretic peptide receptor 2)
- PDE1B (phosphodiesterase 1B)
- ZFP36L2 (ZFP36 like 2 zinc finger CCCH-type)

GO term: cellular response to granulocyte macrophage colony-stimulating factor stimulus
Any process that results in a change in state or activity of a cell (in terms of movement, secretion, enzyme production, gene expression, etc.) as a result of a granulocyte macrophage colony-stimulating factor stimulus.
Identifier: GO:0097011
Synonyms: cellular response to GM-CSF stimulus
Parent terms: is a cellular response to cytokine stimulus; is a response to granulocyte macrophage colony-stimulating factor
